GO term: hydrolase activity, acting on acid anhydrides
Species: Candida dubliniensis CD36
Database: Gene Ontology annotations
Description: Catalysis of the hydrolysis of any acid anhydride.
Identifier: GO:0016817
Parent terms: is a hydrolase activity
Child terms with annotated genes: hydrolase activity, acting on acid anhydrides, in phosphorus-containing anhydrides (125)
Aspect: molecular function
Evidence codes: IEA electronic annotation

Genes annotated directly (2):
- RAD54 (DNA-dependent ATPase): enables, IEA
- SUV3 (ATP-dependent RNA helicase): enables, IEA

Further genes annotated to more specific terms (125):
- HAM1 (nucleoside triphosphate pyrophosphohydrolase)
- GCN20 (putative AAA family ATPase)
- CD36_83200 (uncharacterized protein)
- CD36_42650 (chaperonin-containing T-complex subunit)
- DLH1 (recombinase)
- PIF1 (DNA helicase)
- AFL1 (inositol polyphosphate kinase)
- MDR1 (Mdr1p)
- ENA21 (Ena21p)
- HRT2 (putative methyltransferase)
- RPT5 (proteasome regulatory particle base subunit)
- ROA1 (Roa1p)
- ORC4 (origin recognition complex subunit 4)
- CD36_32210 (RNA helicase)
- PR26 (proteasome regulatory particle base subunit)
- CD36_03060 (ssDNA-dependent ATPase)
- CD36_65180 (uncharacterized protein)
- CD36_20510 (exopolyphosphatase)
- CD36_02220 (Arf family GTPase)
- SNQ2 (ATP-binding cassette transporter)
- SIW14 (putative tyrosine protein phosphatase)
- YME1 (i-AAA protease)
- ARF3 (Arf3p)
- ELF1 (Elf1p)
- GDA1 (guanosine diphosphatase)
- CD36_28600 (uncharacterized protein)
- RPT6 (proteasome regulatory particle base subunit)
- CD36_42960 (aminophospholipid-translocating P4-type ATPase)
- TEF2 (translation elongation factor EF-1 alpha)
- SRP101 (Signal recognition particle receptor subunit alpha)
- PMC1 (calcium-transporting ATPase)
- GCD11 (translation initiation factor eIF2 subunit gamma)
- CCT3 (chaperonin-containing T-complex subunit)
- CDC54 (MCM DNA helicase complex subunit)
- CD36_28780 (DNA 5'-adenosine monophosphate hydrolase)
- ADP1 (putative ATP-dependent permease)
- CD36_52040 (polyphosphatase)
- CDR11 (Cdr11p)
- BMS1 (GTPase)
- CD36_84180 (DEAH-box RNA-dependent ATPase)
- MLT1 (Mlt1p)
- CAF16 (putative ATP-binding cassette family ATPase)
- CD36_31350 (bifunctional AAA family ATPase chaperone/translocase)
- SPF1 (ion-transporting P-type ATPase)
- CD36_06370 (decapping nuclease)
- DRG1 (GTP-binding protein)
- PMA1 (H(+)-exporting P2-type ATPase)
- PMR1 (Ca(2+)/Mn(2+)-transporting P-type ATPase)
- DCP2 (decapping enzyme complex catalytic subunit)
- CCT2 (chaperonin-containing T-complex subunit)
- PXA1 (ATP-binding cassette long-chain fatty acid transporter)
- ARF1 (Arf1p)
- YOR1 (ATP-binding cassette transporter)
- MEF2 (Mef2p)
- CD36_04380 (putative aminophospholipid-translocating P4-type ATPase)
- CD36_25080 (uncharacterized protein)
- RFC2 (replication factor C subunit 2)
- CD36_15760 (uncharacterized protein)
- CD36_86130 (HIT family protein)
- CD36_16120 (uncharacterized protein)
- RFC4 (replication factor C subunit 4)
- RAD51 (recombinase)
- CD36_28840 (uncharacterized protein)
- CD36_12130 (uncharacterized protein)
- CD36_87150 (aminophospholipid-translocating P4-type ATPase)
- CD36_06590 (ATP-dependent 5'-3' DNA helicase)
- SRP54 (RNA-binding signal recognition particle subunit)
- BRN1 (condensin subunit)
- CD36_70630 (nucleotide diphosphatase)
- CRP1 (Crp1p)
- CCT5 (chaperonin-containing T-complex subunit)
- RIX7 (putative AAA family ATPase)
- CD36_45750 (apyrase)
- CCT8 (chaperonin-containing T-complex subunit)
- CDR3 (Cdr3p)
- CDC47 (DNA replication licensing factor MCM7)
- PXA2 (ATP-binding cassette long-chain fatty acid transporter)
- CD36_85340 (uncharacterized protein)
- RVB2 (RuvB family ATP-dependent DNA helicase reptin)
- YCF1 (ATP-binding cassette glutathione S-conjugate transporter)
- KIP2 (Kip2p)
- CCT7 (chaperonin-containing T-complex subunit)
- RFC1 (replication factor C subunit 1)
- CD36_54500 (uncharacterized protein)
- CTF18 (Ctf18p)
- YCS4 (condensin subunit)
- CD36_71050 (5'-(N(7)-methyl 5'-triphosphoguanosine)-(mRNA) diphosphatase)
- RLI1 (Fe-S cluster-binding ribosome biosynthesis protein)
- CD36_50570 (aminophospholipid-translocating P4-type ATPase)
- CD36_45920 (uncharacterized protein)
- TEF1 (translation elongation factor EF-1 alpha)
- ATM1 (ATP-binding cassette Fe/S cluster precursor transporter)
- MODF (Modfp)
- DYN1 (dynein heavy chain)
- CD36_46380 (uncharacterized protein)
- CCC2 (Cu(2+)-transporting P-type ATPase)
- PIM1 (ATP-dependent Lon protease)
- RAD5 (DNA helicase)
- ENA2 (Na(+)-exporting P-type ATPase)
- MCM6 (MCM DNA helicase complex subunit)
- RHB1 (putative GTPase)
- AFG1 (Afg1p)
- RAD3 (TFIIH/NER complex ATP-dependent 5'-3' DNA helicase subunit)
- MTG2 (putative GTPase)
- RPT1 (proteasome regulatory particle base subunit)
- CD36_22910 (uncharacterized protein)
- CD36_33830 (ATP-binding cassette bilirubin transporter)
- RPT4 (proteasome regulatory particle base subunit)
- YPT53 (Rab family GTPase)
- MLH3 (mismatch repair protein)
- TCP1 (chaperonin-containing T-complex alpha subunit)
- CD36_46260 (RuvB family ATP-dependent DNA helicase pontin)
- CD36_62410 (putative GTPase)
- RFC5 (replication factor C subunit 5)
- SMC1 (cohesin subunit)
- RAS2 (Ras2p)
- CD36_17110 (putative acid anhydride hydrolase)
- CDR2 (Cdr2p)
- SUP35 (translation termination factor GTPase eRF3)
- YPT7 (Ypt7p)
- YTA6 (putative AAA family ATPase)
- CCT6 (chaperonin-containing T-complex subunit)
- CDR1 (ATP-binding cassette multidrug transporter)
- HST6 (ATP-binding cassette alpha-factor transporter)
- MDL2 (Mdl2p)
